protoporphyrin ferrochelatase activity
Schizosaccharomyces pombe, Gene Ontology annotations

Catalysis of the reaction: heme B (protoheme) + H+ = Fe(2+) + protoporphyrin IX.

Identifier: GO:0004325
Synonyms: ferro-protoporphyrin chelatase activity; protoheme ferro-lyase (protoporphyrin-forming); protoheme ferro-lyase activity; protoheme ferrolyase activity
Parent terms: is a lyase activity
Aspect: molecular function
Evidence codes: IBA biological aspect of ancestor; IEA electronic annotation

Genes annotated directly (2):
- hem15 (ferrochelatase Hem15): enables, IEA; IBA
- met8 (siroheme synthase): enables, IEA
